# MYRIP

Organism: Homo sapiens
Source: miEAA, NPInter mature

microRNAs (18):
hsa-miR-548p, hsa-miR-1299, hsa-miR-195-3p, hsa-miR-125b-2-3p, hsa-miR-1277-3p, hsa-miR-545-3p, hsa-miR-15b-3p, hsa-miR-376c-3p, hsa-miR-570-3p, hsa-miR-16-1-3p, hsa-miR-497-3p, hsa-miR-3121-3p, hsa-miR-424-3p, hsa-miR-374b-3p, hsa-miR-3134, hsa-miR-875-3p, hsa-miR-15a-3p, hsa-miR-377-3p
